Organism: Mus musculus
Source: miEAA, GO Annotations indirect mature

microRNAs (11):
- mmu-miR-124-3p
- mmu-miR-129-5p
- mmu-miR-183-5p
- mmu-miR-188-5p
- mmu-miR-1a-3p
- mmu-miR-297a-5p
- mmu-miR-297b-5p
- mmu-miR-297c-5p
- mmu-miR-3471
- mmu-miR-590-3p
- mmu-miR-675-3p

microRNA set: atrial septum secundum morphogenesis (GO:0003290)
